T CELL UP IONOMYCIN ANERGY
Homo sapiens, SignatureDB (Staudt laboratory)

Genes (16):
- CASP3
- DGKA
- FASLG
- GBP4
- IKZF1
- JARID2
- LDHA
- PTPN1
- PTPRK
- PTPRS
- RAB10
- RGS2
- SLC3A2
- TLE4
- TNFRSF9
- TRAF5
